GO term: purine nucleotide catabolic process
Species: Schizosaccharomyces pombe
Database: Gene Ontology annotations
Description: The chemical reactions and pathways resulting in the breakdown of a purine nucleotide, a compound consisting of nucleoside (a purine base linked to a deoxyribose or ribose sugar) esterified with a phosphate group at either the 3' or 5'-hydroxyl group of the sugar.
Identifier: GO:0006195
Synonyms: purine nucleotide breakdown; purine nucleotide catabolism; purine nucleotide degradation
Parent terms: is a purine nucleotide metabolic process; is a nucleotide catabolic process; is a purine-containing compound catabolic process
Child terms with annotated genes: NADP+ catabolic process (1); purine ribonucleotide catabolic process (16); purine deoxyribonucleotide catabolic process (1); NAD+ catabolic process (1)
Aspect: biological process
Evidence codes: IMP mutant phenotype

Genes annotated directly (1):
- SPOM_SPAC24B11.05 (pyrimidine 5'-nucleotidase): involved in, IMP PMID:41744897

Further genes annotated to more specific terms (18):
- aps1 (diadenosine 5',5'''-p1,p6-hexaphosphate hydrolase Aps1)
- cgs2 (dual-specifity cAMP/cGMP phosphodiesterase Cgs2)
- dut1 (deoxyuridine 5'-triphosphate nucleotidohydrolase)
- eno101 (enolase)
- eno102 (enolase)
- fba1 (fructose-bisphosphate aldolase Fba1)
- gpd3 (glyceraldehyde 3-phosphate dehydrogenase Gpd3)
- gpm1 (phosphoglycerate mutase Gpm1)
- hxk1 (hexokinase 1)
- hxk2 (hexokinase 2)
- isn1 (IMP 5'-nucleotidase)
- pfk1 (6-phosphofructokinase)
- pgi1 (glucose-6-phosphate isomerase)
- pgk1 (phosphoglycerate kinase Pgk1)
- pyk1 (pyruvate kinase)
- SPOM_SPBC1778.03C (NADH pyrophosphatase)
- tdh1 (glyceraldehyde-3-phosphate dehydrogenase Tdh1)
- tpi1 (triose-phosphate isomerase Tpi1)
